Compounds and their targets, DGIdb
Organism: Homo sapiens

HC030031: TRPA1 (inhibitor; GuideToPharmacology)
PYR3: TRPC3 (blocker; GuideToPharmacology)
PYR10: TRPC3 (blocker; GuideToPharmacology)
BTP2: TRPC3 (blocker; GuideToPharmacology); TRPC5 (blocker; GuideToPharmacology); TRPM4 (activator; GuideToPharmacology)
GSK2833503A: TRPC3 (blocker; GuideToPharmacology); TRPC6 (blocker; GuideToPharmacology)
GSK417651A: TRPC3 (blocker; GuideToPharmacology); TRPC6 (blocker; GuideToPharmacology)
KB-R7943: TRPC3 (blocker; GuideToPharmacology); TRPC6 (blocker; GuideToPharmacology); TRPC5 (blocker; GuideToPharmacology)
SAR7334: TRPC3 (blocker; GuideToPharmacology); TRPC6 (blocker; GuideToPharmacology); TRPC7 (blocker; GuideToPharmacology)
TRPC4 and TRPC5 inhibitor: TRPC4 (TTD); TRPC5 (TTD)
M084: TRPC4 (blocker; GuideToPharmacology); TRPC5 (blocker; GuideToPharmacology)
ML204: TRPC4 (blocker; GuideToPharmacology); TRPC5 (blocker; GuideToPharmacology)
HC-070: TRPC4 (blocker; GuideToPharmacology); TRPC5 (blocker; GuideToPharmacology)
2-AMINOETHYLMETHANETHIOSULPHONATE HYDROBROMIDE: TRPC5 (DTC)
5,5'-DITHIOBIS(2-NITROBENZOIC ACID): TRPC5 (DTC)
BTD: TRPC5 (activator; GuideToPharmacology)
AM237: TRPC5 (activator; GuideToPharmacology)
TONANTZITLOLONE: TRPC5 (activator; GuideToPharmacology); TRPC4 (activator; GuideToPharmacology)
(-)-ENGLERIN A: TRPC5 (activator; GuideToPharmacology); TRPC4 (activator; GuideToPharmacology)
AM12: TRPC5 (blocker; GuideToPharmacology)
AC1903: TRPC5 (blocker; GuideToPharmacology)
GFB-8438: TRPC5 (blocker; GuideToPharmacology)
PICO145: TRPC5 (blocker; GuideToPharmacology); TRPC4 (blocker; GuideToPharmacology)
AM-0883: TRPC6 (activator; GuideToPharmacology)
20-HETE: TRPC6 (activator; GuideToPharmacology)
OPTODARG: TRPC6 (activator; GuideToPharmacology)
HYP 9: TRPC6 (activator; GuideToPharmacology)
SLG: TRPC6 (activator; GuideToPharmacology)
SAG: TRPC6 (activator; GuideToPharmacology)
GSK1702934A: TRPC6 (activator; GuideToPharmacology); TRPC3 (activator; GuideToPharmacology)
OAG: TRPC6 (activator; GuideToPharmacology); TRPC3 (activator; GuideToPharmacology)
PYRAZOLOPYRIMIDINE 4N: TRPC6 (activator; GuideToPharmacology); TRPC3 (activator; GuideToPharmacology); TRPC7 (activator; GuideToPharmacology)
OPTOBI-1: TRPC6 (activator; GuideToPharmacology); TRPC7 (activator; GuideToPharmacology)
ML9: TRPC6 (blocker; GuideToPharmacology)
BTDM: TRPC6 (blocker; GuideToPharmacology)
GSK2332255B: TRPC6 (blocker; GuideToPharmacology)
DS88790512: TRPC6 (blocker; GuideToPharmacology)
AM-1473: TRPC6 (blocker; GuideToPharmacology)
PYRAZOLO-PYRIMIDINE 14A [PMID: 29859875]: TRPC6 (blocker; GuideToPharmacology)
GSMTX-4: TRPC6 (blocker; GuideToPharmacology); TRPC1 (blocker; GuideToPharmacology); TRPC5 (blocker; GuideToPharmacology)
LARIXYL ACETATE: TRPC7 (blocker; GuideToPharmacology); TRPC6 (blocker; GuideToPharmacology)
